Organism: Danio rerio
Source: Gene Ontology annotations
Aspect: molecular function
Evidence codes: IEA electronic annotation

Genes annotated directly (1):
- rpap2 (RNA polymerase II associated protein 2): enables, IEA

Further genes annotated to more specific terms (19):
- pcif1 (phosphorylated CTD interacting factor 1)
- rprd2b (regulation of nuclear pre-mRNA domain containing 2b)
- uvssa (UV-stimulated scaffold protein A)
- paf1 (PAF1 homolog, Paf1/RNA polymerase II complex component)
- scaf4a (SR-related CTD-associated factor 4a)
- slc30a8 (solute carrier family 30 member 8)
- smyd2a (SET and MYND domain containing 2a)
- rprd1b (regulation of nuclear pre-mRNA domain containing 1B)
- supt4h1 (SPT4 homolog, DSIF elongation factor subunit)
- scaf1 (SR-related CTD-associated factor 1)
- rtraf (RNA transcription, translation and transport factor)
- maf1a (MAF1 homolog, negative regulator of RNA polymerase III a)
- waca (WW domain containing adaptor with coiled-coil a)
- scaf4b (SR-related CTD-associated factor 4b)
- leo1 (LEO1 component of Paf1/RNA polymerase II complex)
- znf326 (zinc finger protein 326)
- smyd2b (SET and MYND domain containing 2b)
- spty2d1 (SPT2 chromatin protein domain containing 1)
- cdc73 (cell division cycle 73, Paf1/RNA polymerase II complex component, homolog (S. cerevisiae))

GO term: RNA polymerase core enzyme binding
Binding to an RNA polymerase core enzyme, containing a specific subunit composition defined as the core enzyme.
Identifier: GO:0043175
Parent terms: is a RNA polymerase binding
Child terms with annotated genes: RNA polymerase II complex binding (17); RNA polymerase III core binding (1); RNA polymerase I core binding (1)
